Organism: Homo sapiens
Source: miEAA, GO Annotations indirect mature

microRNAs (1583):
hsa-miR-4799-5p hsa-miR-765 hsa-miR-203b-3p hsa-miR-372-5p hsa-miR-195-3p hsa-miR-4676-3p hsa-miR-5692b hsa-miR-590-5p hsa-miR-3200-3p hsa-miR-519b-5p hsa-miR-99b-3p hsa-miR-490-3p hsa-miR-5681a hsa-miR-1233-5p hsa-miR-5692c hsa-miR-216a-5p hsa-miR-518e-5p hsa-miR-5787 hsa-miR-30d-5p hsa-miR-324-5p hsa-miR-4482-3p hsa-miR-4529-5p hsa-miR-3654 hsa-miR-1256 hsa-miR-1343-5p
hsa-miR-6722-3p hsa-miR-4474-3p hsa-miR-548v hsa-miR-6873-3p hsa-miR-205-3p hsa-miR-10b-5p hsa-miR-3065-3p hsa-miR-3150b-3p hsa-miR-4748 hsa-miR-215-3p hsa-miR-6798-5p hsa-miR-6077 hsa-miR-210-5p hsa-miR-4433b-3p hsa-miR-3660 hsa-miR-550b-2-5p hsa-miR-655-3p hsa-miR-6871-5p hsa-miR-1200 hsa-let-7i-5p hsa-miR-4477a hsa-miR-4711-3p hsa-miR-3169 hsa-miR-335-5p hsa-miR-3199
hsa-miR-7856-5p hsa-miR-4513 hsa-miR-3622b-3p hsa-miR-637 hsa-miR-17-3p hsa-miR-3622b-5p hsa-miR-642b-3p hsa-miR-3934-5p hsa-miR-675-5p hsa-miR-4756-5p hsa-miR-6884-5p hsa-miR-335-3p hsa-miR-3192-5p hsa-miR-3973 hsa-miR-4776-5p hsa-miR-301b-3p hsa-miR-92a-1-5p hsa-miR-3649 hsa-miR-4534 hsa-miR-544b hsa-miR-3619-5p hsa-miR-93-3p hsa-miR-6787-5p hsa-miR-18a-3p hsa-miR-4458
hsa-miR-6891-5p hsa-miR-644a hsa-miR-1827 hsa-miR-5583-3p hsa-miR-548w hsa-miR-302a-3p hsa-miR-384 hsa-miR-643 hsa-miR-873-3p hsa-miR-1275 hsa-miR-6851-5p hsa-miR-3615 hsa-miR-3689a-3p hsa-miR-6516-5p hsa-miR-6729-5p hsa-miR-142-3p hsa-miR-379-5p hsa-miR-369-3p hsa-miR-4533 hsa-miR-1185-1-3p hsa-miR-4488 hsa-miR-8082 hsa-miR-20b-3p hsa-miR-3155a hsa-miR-2278
hsa-miR-596 hsa-miR-493-3p hsa-miR-7157-3p hsa-miR-1270 hsa-miR-3119 hsa-miR-4650-3p hsa-miR-7111-5p hsa-miR-302b-5p hsa-miR-19b-1-5p hsa-miR-331-3p hsa-miR-346 hsa-miR-658 hsa-miR-150-5p hsa-miR-7-5p hsa-miR-3140-3p hsa-miR-548al hsa-miR-4524a-3p hsa-miR-6732-5p hsa-miR-2110 hsa-miR-5685 hsa-miR-4758-5p hsa-miR-6820-5p hsa-miR-92b-5p hsa-miR-4659b-5p hsa-miR-3165
hsa-miR-6716-5p hsa-miR-4768-5p hsa-miR-3666 hsa-miR-4703-5p hsa-miR-6727-3p hsa-miR-3619-3p hsa-miR-3620-3p hsa-miR-4642 hsa-miR-5696 hsa-miR-221-5p hsa-miR-190a-3p hsa-miR-17-5p hsa-miR-132-3p hsa-miR-4705 hsa-miR-4520-3p hsa-miR-500a-3p hsa-miR-4640-5p hsa-miR-4797-3p hsa-miR-3677-5p hsa-miR-4742-5p hsa-miR-548au-5p hsa-miR-4774-5p hsa-miR-6895-3p hsa-miR-8057 hsa-miR-6866-5p
hsa-miR-548y hsa-miR-4284 hsa-miR-517a-3p hsa-miR-4679 hsa-miR-182-3p hsa-miR-561-3p hsa-miR-664a-5p hsa-miR-646 hsa-miR-888-3p hsa-miR-519d-3p hsa-miR-340-5p hsa-miR-3133 hsa-miR-502-3p hsa-miR-6740-3p hsa-miR-138-2-3p hsa-miR-3196 hsa-miR-219b-5p hsa-miR-208a-5p hsa-miR-146a-5p hsa-miR-1207-5p hsa-miR-6836-3p hsa-miR-6830-5p hsa-miR-3912-3p hsa-miR-3929 hsa-miR-4653-3p
hsa-miR-7113-3p hsa-miR-520d-5p hsa-miR-4644 hsa-miR-6857-5p hsa-miR-629-3p hsa-miR-3681-3p hsa-miR-651-3p hsa-miR-3180-5p hsa-miR-296-3p hsa-miR-6813-3p hsa-miR-3190-5p hsa-miR-3919 hsa-miR-2277-3p hsa-miR-7975 hsa-miR-636 hsa-miR-6502-5p hsa-miR-6879-5p hsa-miR-6741-3p hsa-miR-6754-3p hsa-miR-3672 hsa-miR-301a-3p hsa-miR-665 hsa-miR-6748-3p hsa-miR-4701-3p hsa-miR-1245b-3p
hsa-miR-422a hsa-miR-466 hsa-miR-7153-5p hsa-miR-939-5p hsa-miR-4443 hsa-miR-4316 hsa-miR-6165 hsa-miR-302c-3p hsa-miR-4711-5p hsa-miR-1286 hsa-miR-3675-3p hsa-miR-1247-5p hsa-miR-663b hsa-miR-5192 hsa-miR-6736-3p hsa-miR-3123 hsa-miR-6799-5p hsa-miR-134-5p hsa-miR-4318 hsa-miR-6797-5p hsa-miR-892c-5p hsa-miR-548az-5p hsa-miR-300 hsa-miR-769-5p hsa-miR-1304-5p
hsa-miR-6894-3p hsa-miR-4259 hsa-miR-4494 hsa-miR-100-3p hsa-miR-4526 hsa-miR-504-5p hsa-miR-6499-5p hsa-miR-5705 hsa-miR-367-3p hsa-miR-6890-3p hsa-miR-543 hsa-miR-520d-3p hsa-miR-454-3p hsa-miR-4504 hsa-miR-409-3p hsa-miR-5581-5p hsa-miR-3182 hsa-miR-1304-3p hsa-miR-6782-5p hsa-miR-652-3p hsa-miR-6821-5p hsa-miR-5588-3p hsa-miR-7113-5p hsa-miR-520h hsa-miR-193a-3p
hsa-miR-4755-5p hsa-miR-3942-5p hsa-miR-6074 hsa-miR-412-3p hsa-miR-6785-5p hsa-miR-941 hsa-miR-149-3p hsa-miR-7152-5p hsa-miR-502-5p hsa-miR-122-3p hsa-miR-410-3p hsa-miR-223-5p hsa-miR-3924 hsa-miR-766-3p hsa-miR-548ae-5p hsa-miR-373-5p hsa-miR-624-5p hsa-miR-6809-5p hsa-miR-4726-3p hsa-let-7g-5p hsa-miR-548ac hsa-miR-3671 hsa-miR-3198 hsa-miR-4260 hsa-miR-5197-5p
hsa-miR-5688 hsa-miR-3170 hsa-miR-1247-3p hsa-miR-6853-3p hsa-miR-6743-5p hsa-miR-30a-3p hsa-miR-4782-3p hsa-miR-4797-5p hsa-miR-4420 hsa-miR-548ae-3p hsa-miR-1-3p hsa-miR-2355-5p hsa-miR-6731-5p hsa-miR-6849-3p hsa-miR-6499-3p hsa-miR-5089-5p hsa-miR-6815-5p hsa-miR-4269 hsa-miR-670-3p hsa-miR-6511b-3p hsa-miR-450b-3p hsa-miR-548ag hsa-miR-874-3p hsa-miR-16-2-3p hsa-miR-6847-5p
hsa-miR-548i hsa-miR-4514 hsa-miR-2054 hsa-miR-6081 hsa-miR-761 hsa-miR-143-3p hsa-miR-4261 hsa-miR-539-5p hsa-miR-7854-3p hsa-miR-548ba hsa-miR-8070 hsa-miR-3605-3p hsa-miR-7159-3p hsa-miR-548at-5p hsa-miR-4456 hsa-miR-6836-5p hsa-miR-494-3p hsa-miR-497-5p hsa-miR-6129 hsa-miR-25-3p hsa-miR-3121-3p hsa-miR-3646 hsa-miR-320d hsa-miR-15a-3p hsa-miR-769-3p
hsa-miR-7155-5p hsa-miR-548ad-5p hsa-miR-4635 hsa-miR-101-3p hsa-miR-1285-5p hsa-miR-4735-3p hsa-miR-6759-3p hsa-miR-7847-3p hsa-miR-4484 hsa-miR-548h-5p hsa-miR-4728-5p hsa-miR-4493 hsa-miR-4757-5p hsa-miR-425-5p hsa-miR-506-3p hsa-miR-6831-5p hsa-miR-6783-3p hsa-miR-4714-5p hsa-miR-381-3p hsa-miR-1257 hsa-miR-1268a hsa-miR-361-5p hsa-miR-27a-3p hsa-miR-548a-3p hsa-miR-1909-3p
hsa-miR-140-3p hsa-miR-5693 hsa-miR-5692a hsa-miR-3156-3p hsa-miR-641 hsa-miR-711 hsa-miR-593-5p hsa-miR-26a-2-3p hsa-miR-4314 hsa-miR-6125 hsa-miR-548d-5p hsa-miR-6501-5p hsa-miR-4650-5p hsa-miR-4680-5p hsa-miR-1237-5p hsa-miR-3142 hsa-miR-6875-5p hsa-miR-578 hsa-miR-6777-3p hsa-miR-4713-5p hsa-miR-5002-3p hsa-miR-33a-5p hsa-miR-3152-3p hsa-miR-605-3p hsa-miR-377-3p
hsa-miR-4785 hsa-miR-149-5p hsa-miR-124-3p hsa-miR-3689c hsa-miR-122-5p hsa-miR-7156-3p hsa-miR-609 hsa-miR-26b-5p hsa-miR-1193 hsa-miR-514b-5p hsa-miR-4649-5p hsa-miR-6822-3p hsa-let-7a-5p hsa-miR-652-5p hsa-miR-7106-5p hsa-miR-6750-3p hsa-miR-4638-5p hsa-miR-6882-3p hsa-miR-204-3p hsa-miR-6841-3p hsa-miR-5690 hsa-miR-4646-3p hsa-miR-4518 hsa-miR-6818-5p hsa-miR-766-5p
hsa-miR-6736-5p hsa-miR-7845-5p hsa-miR-6882-5p hsa-miR-372-3p hsa-miR-3120-3p hsa-miR-6888-5p hsa-miR-4666a-3p hsa-miR-7843-3p hsa-miR-152-3p hsa-miR-7703 hsa-miR-3936 hsa-miR-218-5p hsa-miR-6804-3p hsa-miR-6758-5p hsa-miR-3620-5p hsa-miR-6765-5p hsa-miR-3667-5p hsa-miR-4264 hsa-miR-4766-3p hsa-miR-6728-5p hsa-miR-1303 hsa-let-7a-2-3p hsa-miR-548o-3p hsa-miR-8083 hsa-miR-3125
hsa-miR-338-5p hsa-miR-7150 hsa-miR-125a-5p hsa-miR-3126-5p hsa-miR-1228-3p hsa-miR-4490 hsa-miR-4649-3p hsa-miR-6776-3p hsa-miR-4763-5p hsa-miR-6794-3p hsa-miR-3678-3p hsa-miR-1272 hsa-miR-339-3p hsa-miR-202-3p hsa-miR-1468-5p hsa-miR-218-1-3p hsa-miR-567 hsa-miR-4531 hsa-miR-571 hsa-miR-200a-3p hsa-miR-1245b-5p hsa-miR-365b-5p hsa-miR-378j hsa-miR-219a-1-3p hsa-miR-8085
hsa-miR-4756-3p hsa-miR-6830-3p hsa-miR-4769-5p hsa-miR-6829-5p hsa-miR-522-5p hsa-miR-143-5p hsa-miR-6754-5p hsa-miR-2861 hsa-miR-6717-5p hsa-miR-4445-3p hsa-miR-548g-3p hsa-miR-6885-3p hsa-miR-1295b-3p hsa-miR-375-3p hsa-miR-4421 hsa-miR-518f-5p hsa-miR-664b-3p hsa-miR-298 hsa-miR-506-5p hsa-miR-4777-5p hsa-miR-548av-5p hsa-miR-3194-3p hsa-miR-450a-2-3p hsa-miR-497-3p hsa-miR-6846-5p
hsa-miR-588 hsa-miR-6870-5p hsa-miR-4670-3p hsa-miR-6802-5p hsa-miR-6780a-5p hsa-miR-4648 hsa-miR-4436b-5p hsa-miR-6511b-5p hsa-miR-423-3p hsa-miR-6800-5p hsa-miR-6737-3p hsa-miR-6784-3p hsa-miR-6817-3p hsa-miR-548ab hsa-miR-7114-3p hsa-miR-4699-3p hsa-miR-6512-3p hsa-miR-4270 hsa-miR-4643 hsa-miR-496 hsa-miR-29a-3p hsa-miR-29b-3p hsa-miR-512-5p hsa-miR-4677-5p hsa-miR-6833-3p
hsa-miR-6865-5p hsa-miR-542-3p hsa-miR-3163 hsa-miR-222-3p hsa-miR-6766-5p hsa-miR-19b-2-5p hsa-miR-500b-3p hsa-miR-5094 hsa-miR-6792-5p hsa-miR-103a-2-5p hsa-miR-3691-3p hsa-miR-151a-3p hsa-miR-1296-5p hsa-miR-6746-5p hsa-miR-32-5p hsa-miR-4707-3p hsa-miR-4309 hsa-miR-6069 hsa-miR-4653-5p hsa-miR-4278 hsa-miR-6840-3p hsa-miR-1298-3p hsa-miR-4268 hsa-miR-548g-5p hsa-miR-342-3p
hsa-miR-6730-3p hsa-miR-6769b-5p hsa-miR-130b-3p hsa-miR-24-3p hsa-miR-21-5p hsa-miR-873-5p hsa-miR-4666a-5p hsa-miR-421 hsa-let-7f-1-3p hsa-miR-520a-3p hsa-miR-6504-3p hsa-miR-6508-5p hsa-miR-581 hsa-miR-196a-3p hsa-miR-6735-5p hsa-miR-6873-5p hsa-miR-485-3p hsa-miR-5591-5p hsa-miR-520g-3p hsa-miR-4802-5p hsa-miR-208b-5p hsa-miR-3664-3p hsa-miR-1913 hsa-miR-125b-5p hsa-miR-6781-5p
hsa-miR-3155b hsa-miR-30e-3p hsa-miR-3065-5p hsa-miR-548az-3p hsa-miR-4690-3p hsa-miR-6877-3p hsa-miR-570-5p hsa-miR-1182 hsa-miR-6501-3p hsa-miR-3689d hsa-miR-1297 hsa-miR-6871-3p hsa-miR-7159-5p hsa-miR-98-5p hsa-miR-4771 hsa-miR-3144-5p hsa-miR-4801 hsa-miR-3178 hsa-miR-4439 hsa-miR-759 hsa-miR-6787-3p hsa-miR-6805-3p hsa-miR-3908 hsa-miR-4714-3p hsa-miR-524-5p
hsa-miR-499a-5p hsa-miR-5047 hsa-miR-3146 hsa-miR-215-5p hsa-miR-4520-2-3p hsa-miR-4716-5p hsa-miR-3118 hsa-miR-548ai hsa-miR-1224-5p hsa-miR-5590-3p hsa-miR-6858-3p hsa-miR-6807-5p hsa-miR-4474-5p hsa-miR-361-3p hsa-miR-378a-5p hsa-miR-19a-3p hsa-miR-615-3p hsa-miR-3188 hsa-miR-491-5p hsa-miR-1915-3p hsa-miR-221-3p hsa-miR-548b-5p hsa-miR-5011-5p hsa-miR-148a-3p hsa-miR-141-3p
hsa-miR-4441 hsa-miR-3616-3p hsa-miR-1234-3p hsa-miR-214-3p hsa-miR-374c-3p hsa-miR-6715b-5p hsa-miR-876-3p hsa-miR-1277-5p hsa-miR-5002-5p hsa-miR-622 hsa-miR-4455 hsa-miR-3122 hsa-miR-548e-3p hsa-miR-6885-5p hsa-miR-499b-5p hsa-miR-6891-3p hsa-miR-1972 hsa-miR-6750-5p hsa-miR-6861-5p hsa-miR-3141 hsa-miR-6513-5p hsa-miR-1206 hsa-miR-3692-3p hsa-miR-659-3p hsa-miR-5191
hsa-miR-6859-5p hsa-miR-1180-3p hsa-miR-122b-5p hsa-miR-548x-5p hsa-miR-9500 hsa-miR-6862-5p hsa-miR-940 hsa-miR-6791-3p hsa-miR-617 hsa-miR-4725-3p hsa-miR-4747-5p hsa-miR-6090 hsa-miR-6729-3p hsa-miR-185-5p hsa-miR-3691-5p hsa-miR-4481 hsa-miR-432-5p hsa-miR-651-5p hsa-miR-106a-3p hsa-miR-7111-3p hsa-miR-576-3p hsa-miR-1285-3p hsa-miR-4507 hsa-miR-2392 hsa-miR-4430
hsa-miR-570-3p hsa-miR-4282 hsa-miR-5000-3p hsa-miR-378c hsa-miR-744-3p hsa-miR-4257 hsa-miR-7110-3p hsa-miR-661 hsa-miR-129-5p hsa-miR-548o-5p hsa-miR-1911-5p hsa-miR-6780a-3p hsa-miR-6740-5p hsa-miR-4793-3p hsa-miR-3960 hsa-miR-6864-3p hsa-miR-190b-5p hsa-miR-302c-5p hsa-miR-892b hsa-miR-526a-5p hsa-miR-6828-3p hsa-miR-767-5p hsa-miR-31-5p hsa-miR-760 hsa-miR-33b-5p
hsa-miR-510-3p hsa-miR-6867-3p hsa-miR-4433a-3p hsa-miR-450b-5p hsa-miR-3915 hsa-miR-590-3p hsa-miR-659-5p hsa-miR-5193 hsa-miR-33a-3p hsa-miR-548an hsa-miR-6764-3p hsa-miR-6872-3p hsa-miR-3974 hsa-miR-320b hsa-miR-548a-5p hsa-miR-6881-3p hsa-miR-654-5p hsa-miR-874-5p hsa-miR-6734-3p hsa-miR-27a-5p hsa-miR-6823-3p hsa-miR-4329 hsa-miR-4722-3p hsa-miR-4464 hsa-miR-3664-5p
hsa-miR-4483 hsa-miR-3167 hsa-miR-3650 hsa-miR-513c-3p hsa-miR-6083 hsa-miR-374b-3p hsa-miR-4740-5p hsa-miR-4468 hsa-miR-99a-5p hsa-miR-1250-5p hsa-miR-4717-5p hsa-miR-6071 hsa-miR-3159 hsa-miR-501-3p hsa-miR-3680-5p hsa-miR-451b hsa-miR-6804-5p hsa-miR-4478 hsa-miR-4794 hsa-miR-498-5p hsa-miR-4515 hsa-miR-5699-3p hsa-miR-3934-3p hsa-miR-4530 hsa-miR-6810-5p
hsa-miR-7158-5p hsa-miR-330-5p hsa-miR-34a-3p hsa-miR-510-5p hsa-miR-642a-3p hsa-miR-548aj-5p hsa-miR-30c-5p hsa-miR-7112-3p hsa-miR-433-3p hsa-miR-3680-3p hsa-miR-1264 hsa-miR-519b-3p hsa-miR-1908-5p hsa-miR-302d-3p hsa-miR-5706 hsa-miR-4457 hsa-miR-4654 hsa-miR-1237-3p hsa-miR-4263 hsa-miR-6805-5p hsa-miR-6721-5p hsa-miR-579-3p hsa-miR-663a hsa-miR-548ar-5p hsa-miR-5571-3p
hsa-miR-584-5p hsa-miR-505-3p hsa-miR-155-5p hsa-miR-8071 hsa-miR-3156-5p hsa-miR-7109-5p hsa-miR-4537 hsa-miR-3200-5p hsa-miR-876-5p hsa-miR-4500 hsa-miR-6817-5p hsa-miR-3116 hsa-miR-23a-3p hsa-miR-4685-3p hsa-let-7a-3p hsa-miR-191-5p hsa-miR-4695-3p hsa-miR-4736 hsa-miR-1587 hsa-miR-3913-5p hsa-miR-92b-3p hsa-miR-181a-5p hsa-miR-5007-5p hsa-miR-1266-5p hsa-miR-1180-5p
hsa-miR-6870-3p hsa-miR-1249-5p hsa-miR-5580-3p hsa-miR-10a-3p hsa-miR-30c-2-3p hsa-miR-939-3p hsa-miR-4528 hsa-miR-508-3p hsa-miR-4726-5p hsa-miR-5581-3p hsa-miR-374b-5p hsa-miR-503-5p hsa-miR-6802-3p hsa-miR-3665 hsa-miR-875-3p hsa-miR-545-3p hsa-miR-139-5p hsa-miR-3686 hsa-miR-6858-5p hsa-miR-30a-5p hsa-miR-944 hsa-miR-6862-3p hsa-miR-34b-3p hsa-miR-181d-5p hsa-miR-3150a-3p
hsa-miR-3174 hsa-miR-548av-3p hsa-miR-6751-5p hsa-miR-504-3p hsa-miR-1914-5p hsa-miR-548e-5p hsa-let-7e-5p hsa-miR-4744 hsa-miR-8073 hsa-miR-507 hsa-miR-1251-3p hsa-miR-4423-5p hsa-miR-6769a-3p hsa-miR-4668-5p hsa-miR-485-5p hsa-miR-6806-5p hsa-miR-1268b hsa-miR-193a-5p hsa-miR-4646-5p hsa-miR-4782-5p hsa-miR-6726-5p hsa-miR-147a hsa-miR-4641 hsa-miR-548m hsa-miR-6837-3p
hsa-miR-3910 hsa-miR-6855-5p hsa-miR-1323 hsa-miR-6784-5p hsa-miR-4436a hsa-let-7b-5p hsa-miR-374c-5p hsa-miR-125b-2-3p hsa-miR-302a-5p hsa-miR-126-5p hsa-miR-4308 hsa-miR-548d-3p hsa-miR-1233-3p hsa-miR-516a-3p hsa-miR-744-5p hsa-miR-3614-5p hsa-miR-4719 hsa-miR-4525 hsa-miR-6776-5p hsa-miR-548l hsa-miR-6755-3p hsa-miR-6760-5p hsa-miR-548t-5p hsa-miR-4730 hsa-miR-513a-5p
hsa-miR-1278 hsa-miR-193b-5p hsa-miR-4435 hsa-miR-593-3p hsa-miR-4786-5p hsa-miR-29c-3p hsa-miR-95-5p hsa-miR-495-3p hsa-miR-6715a-3p hsa-miR-4317 hsa-miR-7855-5p hsa-miR-1185-2-3p hsa-miR-6728-3p hsa-miR-325 hsa-miR-513c-5p hsa-miR-455-3p hsa-miR-184 hsa-miR-4466 hsa-miR-196b-5p hsa-miR-6748-5p hsa-miR-3940-3p hsa-miR-5093 hsa-miR-4766-5p hsa-miR-4477b hsa-miR-4749-3p
hsa-miR-6876-5p hsa-miR-323a-5p hsa-miR-4727-5p hsa-miR-650 hsa-miR-6839-5p hsa-miR-500a-5p hsa-miR-4703-3p hsa-miR-6131 hsa-miR-3128 hsa-miR-4743-5p hsa-miR-516b-3p hsa-miR-6847-3p hsa-miR-8055 hsa-miR-5582-5p hsa-miR-3945 hsa-miR-5572 hsa-miR-1271-5p hsa-miR-7844-5p hsa-miR-1255b-5p hsa-miR-339-5p hsa-miR-2682-5p hsa-miR-4667-5p hsa-miR-3160-3p hsa-miR-1255a hsa-miR-192-5p
hsa-miR-4279 hsa-miR-6771-5p hsa-miR-6878-3p hsa-miR-7162-3p hsa-miR-3622a-3p hsa-miR-558 hsa-miR-4708-5p hsa-miR-542-5p hsa-miR-6720-3p hsa-miR-5004-3p hsa-miR-1293 hsa-miR-211-3p hsa-miR-6130 hsa-miR-374a-5p hsa-miR-548k hsa-miR-340-3p hsa-miR-6743-3p hsa-miR-4509 hsa-miR-30c-1-3p hsa-miR-3138 hsa-miR-4755-3p hsa-miR-6825-5p hsa-miR-4429 hsa-miR-8072 hsa-miR-548h-3p
hsa-miR-30b-5p hsa-miR-4505 hsa-miR-106b-5p hsa-miR-4499 hsa-miR-938 hsa-miR-3202 hsa-miR-6072 hsa-miR-450a-1-3p hsa-miR-889-5p hsa-miR-383-3p hsa-miR-4510 hsa-miR-4715-5p hsa-miR-4700-3p hsa-miR-29b-2-5p hsa-miR-4287 hsa-miR-892c-3p hsa-miR-6777-5p hsa-miR-1225-3p hsa-miR-5089-3p hsa-miR-4803 hsa-miR-1908-3p hsa-miR-6719-3p hsa-miR-3173-3p hsa-miR-875-5p hsa-miR-3943
hsa-miR-183-5p hsa-miR-1229-3p hsa-miR-493-5p hsa-miR-224-5p hsa-miR-6887-5p hsa-miR-106b-3p hsa-miR-877-5p hsa-miR-1226-3p hsa-miR-519a-5p hsa-miR-3940-5p hsa-miR-4691-3p hsa-miR-196b-3p hsa-miR-6837-5p hsa-miR-526b-3p hsa-miR-6514-3p hsa-miR-4768-3p hsa-miR-3115 hsa-miR-5698 hsa-miR-6741-5p hsa-miR-6088 hsa-miR-548am-5p hsa-miR-4700-5p hsa-miR-329-3p hsa-miR-4704-3p hsa-miR-22-3p
hsa-miR-3162-3p hsa-miR-5702 hsa-miR-3166 hsa-miR-4438 hsa-miR-487a-3p hsa-miR-505-5p hsa-miR-3157-5p hsa-miR-548ar-3p hsa-miR-6793-3p hsa-miR-6732-3p hsa-miR-495-5p hsa-miR-4675 hsa-miR-5695 hsa-miR-519d-5p hsa-miR-486-3p hsa-miR-16-5p hsa-miR-4274 hsa-miR-148b-3p hsa-miR-363-5p hsa-miR-18b-5p hsa-miR-153-3p hsa-miR-125a-3p hsa-miR-2681-3p hsa-miR-4467 hsa-miR-30b-3p
hsa-miR-8485 hsa-miR-150-3p hsa-miR-5003-3p hsa-miR-128-3p hsa-miR-4297 hsa-miR-4798-3p hsa-miR-548ah-3p hsa-miR-2052 hsa-miR-2116-5p hsa-miR-6515-3p hsa-miR-525-5p hsa-miR-7-1-3p hsa-miR-548n hsa-miR-625-3p hsa-miR-376a-3p hsa-miR-4275 hsa-miR-411-5p hsa-miR-6768-3p hsa-miR-6811-3p hsa-miR-4266 hsa-miR-4775 hsa-miR-4522 hsa-miR-367-5p hsa-miR-320a-3p hsa-miR-34c-3p
hsa-miR-8077 hsa-miR-4677-3p hsa-miR-302f hsa-miR-6086 hsa-miR-153-5p hsa-miR-100-5p hsa-miR-6856-3p hsa-let-7c-3p hsa-miR-4799-3p hsa-miR-4290 hsa-miR-511-5p hsa-miR-3175 hsa-miR-6824-3p hsa-miR-452-5p hsa-miR-6730-5p hsa-miR-548aq-5p hsa-miR-6796-3p hsa-miR-1273h-5p hsa-miR-4731-5p hsa-miR-556-5p hsa-miR-181b-3p hsa-miR-4790-3p hsa-miR-423-5p hsa-miR-519e-5p hsa-miR-3074-3p
hsa-miR-5197-3p hsa-miR-31-3p hsa-miR-3918 hsa-miR-6795-5p hsa-miR-548ah-5p hsa-miR-3663-3p hsa-miR-3925-3p hsa-miR-20b-5p hsa-miR-5680 hsa-miR-4306 hsa-miR-4720-5p hsa-miR-376b-3p hsa-miR-6818-3p hsa-miR-6810-3p hsa-miR-4746-3p hsa-miR-4665-5p hsa-miR-212-5p hsa-miR-4451 hsa-miR-6133 hsa-miR-216b-3p hsa-miR-6844 hsa-miR-548c-5p hsa-miR-135b-3p hsa-miR-9-5p hsa-miR-3148
hsa-miR-2115-5p hsa-miR-634 hsa-miR-6855-3p hsa-miR-8089 hsa-miR-320c hsa-miR-4659a-5p hsa-miR-6827-3p hsa-miR-5009-3p hsa-miR-6770-3p hsa-miR-137-3p hsa-miR-1260b hsa-miR-6892-3p hsa-miR-409-5p hsa-miR-130b-5p hsa-miR-382-5p hsa-miR-6747-3p hsa-miR-4496 hsa-miR-6773-3p hsa-miR-627-3p hsa-miR-1248 hsa-miR-3171 hsa-miR-4476 hsa-miR-4524b-3p hsa-miR-1910-3p hsa-miR-141-5p
hsa-miR-4710 hsa-miR-7108-5p hsa-miR-127-5p hsa-miR-3618 hsa-miR-3690 hsa-miR-4305 hsa-miR-6843-3p hsa-miR-134-3p hsa-miR-4495 hsa-miR-676-3p hsa-miR-5088-3p hsa-miR-4324 hsa-miR-3921 hsa-miR-22-5p hsa-miR-576-5p hsa-miR-6771-3p hsa-miR-329-5p hsa-miR-6883-5p hsa-miR-181b-5p hsa-miR-6502-3p hsa-miR-107 hsa-miR-6834-5p hsa-miR-8054 hsa-miR-365a-5p hsa-miR-1267
hsa-miR-145-3p hsa-miR-18a-5p hsa-miR-7161-3p hsa-miR-6753-5p hsa-miR-3140-5p hsa-miR-3117-3p hsa-miR-920 hsa-miR-374a-3p hsa-miR-6856-5p hsa-let-7f-5p hsa-miR-6823-5p hsa-miR-3613-3p hsa-miR-218-2-3p hsa-miR-98-3p hsa-miR-382-3p hsa-miR-4300 hsa-miR-6756-5p hsa-miR-4682 hsa-miR-552-3p hsa-let-7f-2-3p hsa-miR-518d-5p hsa-miR-6742-3p hsa-miR-5691 hsa-miR-103a-3p hsa-miR-3663-5p
hsa-miR-4687-3p hsa-miR-4285 hsa-miR-4684-5p hsa-miR-6722-5p hsa-miR-6801-5p hsa-miR-146b-5p hsa-miR-6806-3p hsa-miR-4517 hsa-miR-211-5p hsa-miR-6819-3p hsa-miR-1224-3p hsa-miR-548c-3p hsa-miR-192-3p hsa-miR-885-5p hsa-miR-4673 hsa-miR-758-5p hsa-miR-330-3p hsa-miR-1301-3p hsa-miR-8081 hsa-miR-6800-3p hsa-miR-25-5p hsa-miR-2681-5p hsa-miR-4683 hsa-miR-383-5p hsa-miR-4271
hsa-miR-302d-5p hsa-miR-92a-3p hsa-miR-4293 hsa-miR-4763-3p hsa-miR-3187-5p hsa-miR-520c-3p hsa-miR-4751 hsa-miR-548j-3p hsa-miR-7162-5p hsa-miR-892a hsa-miR-548j-5p hsa-miR-6783-5p hsa-miR-4252 hsa-miR-1305 hsa-miR-589-5p hsa-miR-7974 hsa-miR-4465 hsa-miR-4262 hsa-miR-3928-3p hsa-miR-520c-5p hsa-miR-6744-3p hsa-miR-541-3p hsa-miR-1915-5p hsa-miR-589-3p hsa-miR-7151-3p
hsa-miR-767-3p hsa-miR-548bb-3p hsa-miR-4722-5p hsa-miR-4253 hsa-miR-7843-5p hsa-miR-616-5p hsa-miR-6828-5p hsa-miR-6865-3p hsa-miR-92a-2-5p hsa-miR-592 hsa-miR-4479 hsa-miR-190a-5p hsa-miR-548ap-5p hsa-miR-8067 hsa-miR-6793-5p hsa-miR-3916 hsa-miR-548bb-5p hsa-miR-3135b hsa-miR-548aj-3p hsa-miR-544a hsa-miR-6816-5p hsa-miR-6812-3p hsa-miR-4698 hsa-miR-4256 hsa-miR-4727-3p
hsa-miR-210-3p hsa-miR-19a-5p hsa-miR-328-3p hsa-miR-648 hsa-miR-198 hsa-miR-6838-5p hsa-miR-5697 hsa-miR-5571-5p hsa-miR-8068 hsa-miR-4645-3p hsa-miR-3907 hsa-miR-513b-5p hsa-miR-6760-3p hsa-miR-6127 hsa-miR-6500-3p hsa-miR-4742-3p hsa-miR-548ak hsa-miR-142-5p hsa-miR-1306-5p hsa-miR-6845-3p hsa-miR-7977 hsa-miR-548f-3p hsa-miR-488-3p hsa-miR-5189-5p hsa-miR-6868-5p
hsa-miR-4770 hsa-miR-519c-3p hsa-miR-3667-3p hsa-miR-4696 hsa-miR-8076 hsa-miR-620 hsa-miR-6893-5p hsa-miR-195-5p hsa-miR-4325 hsa-miR-1976 hsa-miR-5588-5p hsa-miR-182-5p hsa-miR-297 hsa-miR-4695-5p hsa-miR-519c-5p hsa-miR-6880-5p hsa-miR-520a-5p hsa-miR-583 hsa-miR-6779-5p hsa-miR-196a-5p hsa-miR-5087 hsa-miR-5004-5p hsa-miR-5586-3p hsa-miR-559 hsa-miR-3617-5p
hsa-miR-4661-3p hsa-miR-4272 hsa-miR-6894-5p hsa-miR-1238-5p hsa-miR-6808-3p hsa-miR-34b-5p hsa-miR-5195-5p hsa-miR-6790-3p hsa-miR-4758-3p hsa-miR-4784 hsa-miR-6516-3p hsa-miR-410-5p hsa-miR-130a-3p hsa-let-7g-3p hsa-miR-10b-3p hsa-miR-5008-3p hsa-miR-4729 hsa-miR-3926 hsa-miR-527 hsa-miR-627-5p hsa-miR-3678-5p hsa-miR-4286 hsa-miR-4745-5p hsa-miR-6851-3p hsa-miR-3143
hsa-miR-6132 hsa-miR-6878-5p hsa-miR-6849-5p hsa-miR-455-5p hsa-miR-548ay-5p hsa-miR-548x-3p hsa-miR-4328 hsa-miR-362-3p hsa-miR-3927-3p hsa-miR-2467-3p hsa-miR-4779 hsa-miR-4433b-5p hsa-miR-4323 hsa-miR-6832-3p hsa-miR-99b-5p hsa-miR-1227-3p hsa-miR-4645-5p hsa-miR-513b-3p hsa-miR-877-3p hsa-miR-4486 hsa-miR-607 hsa-miR-1227-5p hsa-miR-623 hsa-miR-4685-5p hsa-miR-491-3p
hsa-miR-483-3p hsa-miR-5582-3p hsa-miR-5589-5p hsa-miR-3158-3p hsa-miR-6808-5p hsa-miR-4311 hsa-miR-6822-5p hsa-miR-205-5p hsa-miR-764 hsa-miR-7154-3p hsa-miR-30e-5p hsa-miR-513a-3p hsa-miR-6134 hsa-miR-139-3p hsa-miR-5584-5p hsa-miR-548aw hsa-miR-520e-3p hsa-miR-1324 hsa-miR-6889-3p hsa-miR-6860 hsa-miR-302b-3p hsa-miR-4795-3p hsa-miR-6848-5p hsa-miR-548as-5p hsa-miR-6772-3p
hsa-miR-1273h-3p hsa-miR-106a-5p hsa-miR-4433a-5p hsa-miR-6848-3p hsa-miR-6744-5p hsa-miR-7-2-3p hsa-miR-4724-5p hsa-miR-3529-5p hsa-miR-323b-5p hsa-miR-653-5p hsa-miR-15a-5p hsa-miR-548aq-3p hsa-miR-5590-5p hsa-miR-671-5p hsa-miR-373-3p hsa-miR-6821-3p hsa-miR-494-5p hsa-miR-34a-5p hsa-miR-371b-5p hsa-miR-548s hsa-miR-6811-5p hsa-miR-526b-5p hsa-miR-3180-3p hsa-miR-3617-3p hsa-miR-3689b-3p
hsa-miR-3652 hsa-miR-19b-3p hsa-miR-4668-3p hsa-miR-197-3p hsa-miR-4330 hsa-miR-6075 hsa-let-7b-3p hsa-miR-640 hsa-miR-4789-3p hsa-miR-6778-3p hsa-miR-8064 hsa-miR-4312 hsa-miR-3168 hsa-miR-1260a hsa-miR-1301-5p hsa-miR-5587-5p hsa-miR-154-5p hsa-miR-587 hsa-miR-512-3p hsa-miR-562 hsa-miR-3612 hsa-miR-6763-5p hsa-miR-3928-5p hsa-miR-4731-3p hsa-miR-6745
hsa-miR-10a-5p hsa-miR-3674 hsa-miR-216a-3p hsa-miR-6895-5p hsa-miR-1178-3p hsa-miR-338-3p hsa-miR-4448 hsa-miR-5699-5p hsa-miR-4427 hsa-miR-4739 hsa-miR-6803-5p hsa-miR-4487 hsa-miR-4692 hsa-miR-4761-5p hsa-miR-4501 hsa-miR-657 hsa-miR-4428 hsa-miR-187-5p hsa-miR-6511a-5p hsa-miR-520b-3p hsa-miR-93-5p hsa-miR-3176 hsa-miR-204-5p hsa-miR-214-5p hsa-let-7d-5p
hsa-miR-20a-5p hsa-miR-2116-3p hsa-miR-4463 hsa-miR-518a-5p hsa-miR-4708-3p hsa-miR-3127-5p hsa-miR-302e hsa-miR-5010-5p hsa-miR-324-3p hsa-miR-3609 hsa-miR-6788-5p hsa-miR-424-5p hsa-miR-27b-3p hsa-miR-4716-3p hsa-miR-6886-3p hsa-miR-1321 hsa-miR-7107-5p hsa-miR-432-3p hsa-miR-371a-5p hsa-miR-8052 hsa-miR-4735-5p hsa-miR-508-5p hsa-miR-6720-5p hsa-miR-7160-5p hsa-miR-6764-5p
hsa-miR-519a-3p hsa-miR-4701-5p hsa-miR-378a-3p hsa-miR-580-3p hsa-miR-148a-5p hsa-miR-5186 hsa-miR-6772-5p hsa-miR-1243 hsa-miR-4999-3p hsa-miR-3180 hsa-miR-501-5p hsa-miR-6738-3p hsa-miR-6510-5p hsa-miR-5010-3p hsa-miR-377-5p hsa-miR-4444 hsa-miR-548am-3p hsa-miR-3136-5p hsa-miR-4469 hsa-miR-4251 hsa-miR-6852-5p hsa-miR-4787-3p hsa-miR-1283 hsa-miR-6801-3p hsa-miR-555
hsa-miR-8063 hsa-miR-5187-5p hsa-miR-4786-3p hsa-miR-4697-5p hsa-miR-3144-3p hsa-miR-370-5p hsa-miR-4693-5p hsa-miR-802 hsa-miR-6506-5p hsa-miR-4789-5p hsa-miR-935 hsa-miR-181c-5p hsa-miR-4485-5p hsa-miR-3197 hsa-miR-6765-3p hsa-miR-193b-3p hsa-miR-6868-3p hsa-miR-5196-5p hsa-miR-515-5p hsa-miR-520g-5p hsa-miR-6827-5p hsa-miR-208b-3p hsa-miR-3187-3p hsa-miR-7851-3p hsa-miR-4632-5p
hsa-miR-8069 hsa-miR-8060 hsa-miR-4759 hsa-miR-6769a-5p hsa-miR-1343-3p hsa-miR-7973 hsa-miR-6763-3p hsa-miR-585-3p hsa-miR-181b-2-3p hsa-miR-4301 hsa-miR-4689 hsa-miR-557 hsa-miR-4741 hsa-miR-7158-3p hsa-miR-4769-3p hsa-miR-937-5p hsa-miR-4723-5p hsa-miR-1262 hsa-miR-20a-3p hsa-miR-548z hsa-miR-625-5p hsa-miR-3911 hsa-miR-188-3p hsa-miR-3189-5p hsa-miR-484
hsa-miR-2114-3p hsa-miR-4473 hsa-miR-556-3p hsa-miR-96-5p hsa-miR-15b-5p hsa-miR-6875-3p hsa-miR-548f-5p hsa-miR-606 hsa-miR-1468-3p hsa-miR-6869-5p hsa-miR-6126 hsa-miR-523-5p hsa-miR-6780b-5p hsa-miR-186-3p hsa-miR-6789-3p hsa-miR-887-5p hsa-miR-4295 hsa-miR-6889-5p hsa-miR-449c-5p hsa-miR-3675-5p hsa-miR-6511a-3p hsa-miR-4694-5p hsa-miR-5704 hsa-miR-6857-3p hsa-miR-4506
hsa-miR-6509-3p hsa-miR-3681-5p hsa-miR-548p hsa-let-7c-5p hsa-miR-6778-5p hsa-miR-602 hsa-miR-2276-3p hsa-miR-5006-3p hsa-miR-328-5p hsa-miR-32-3p hsa-miR-2114-5p hsa-miR-26a-5p hsa-miR-619-5p hsa-miR-6761-5p hsa-miR-208a-3p hsa-miR-520f-3p hsa-miR-4776-3p hsa-miR-4436b-3p hsa-miR-1307-3p hsa-miR-3064-3p hsa-miR-517-5p hsa-miR-3157-3p hsa-miR-6752-3p hsa-miR-186-5p hsa-miR-6794-5p
hsa-miR-582-3p hsa-miR-363-3p hsa-miR-3605-5p hsa-miR-4454 hsa-miR-6829-3p hsa-miR-612 hsa-miR-124-5p hsa-miR-23b-3p

microRNA set: translation (GO:0006412)
